nub (nubbin)
Drosophila melanogaster, ChIP-Atlas target genes

Method: ChIP-seq peaks within 1 kb of the transcription start site, averaged over public experiments; at most 1,000 genes are listed

Genes ranked by mean peak score (1000):
ave, Rpn6, mtSSB, TAF1C-like, MESK2, eca, CG32939, CG18542, Capr, CG5916, Mic26-27, p24-2, Unc-115b, mnb, CG6788, Nrg, Gp150, CG1965, CG1105, CG8613, SCCRO4, Pex23, RpL32, CG7943, RhoGAP93B,
Hacl, kibra, MED7, Cap-H2, Dpit47, Adf1, Epg5, CG6325, CG17129, Snx27, Vps36, Liprin-beta, CG4502, CG31122, CG10864, CG11857, mth, Ptpmeg, stx, ras, XNP, CG5116, CG42488, janB, janA,
Sry-beta, Sry-alpha, Coq7, osa, Pxt, pds5, Mppe, Prosalpha7, CG1671, Jwa, Hsp70Ba, pug, CG46459, CG14683, OstDelta, CG14488, SMC1, Hsp68, jagn, eIF3f1, rngo, Cdc50, Unc50, CG8043, CG11755,
mi, RabX1, Oatp30B, PIG-C, Dpm2, CG12016, Creld, bun, hdm, Ykt6, eIF3c, CCHa1-R, CG14441, CG14440, CG9641, CG3165, Ube3a, CG7600, nclb, CG30016, CG30015, CG11964, Usp47, DnaJ-1, PolA1,
Pym, Zdhhc8, BCL7-like, hts, Paip2, CalpA, CG9215, CG8097, vimar, CG30156, CG17002, Mcm5, Art1, spin, CG1142, CG13692, CG11885, PGAP3, Hsepi, Naa30A, CG11409, Flo2, CG32590, Grx5, Tango6,
Nak, Pvr, CG12096, Bap60, CG5273, RhoGAP68F, ND-SGDH, wmd, levy, aurA, CG3281, Sf3b1, Nle, CG14657, row, CG4281, CG14054, CG4612, Brca2, nsl1, c(3)G, Tnpo-SR, Snapin, HemK2, Acyp2,
sud1, PIG-S, CG11168, Rs1, CG30373, snama, pad, SF2, klar, BORCS6, CG15362, CG15356, prg, Agpat2, CG9175, CG18596, ATbp, jvl, Rab10, CG17068, CG12163, M6, Glg1, NiPp1, CG6805,
Pif1B, Pif1A, CCT7, Kyat, His2B:CG33904, His2B:CG33898, His2B:CG33896, His2B:CG33894, His2B:CG33892, His2B:CG33890, His2B:CG33868, His2A:CG33865, His2A:CG33862, His2A:CG33850, His2A:CG33847, His2A:CG33844, His2A:CG33841, His2A:CG33838, His2A:CG33835, His2A:CG33832, His2A:CG33808, RpS13, Pp2A-29B, CSN8, CG4853,
udd, Cul4, CG13096, Spec2, RpL13A, Dph4, Sik3, FAM21, CG11180, rux, MCTS1, fra, Pex10, CG12099, CG30349, CG2924, CCT8, gammaCOP, Hsp110, shi, CG42271, RpS10b, mRpL42, PIG-N, tHMG1,
Rrp40, GC1, Eno, CG12213, CCT1, Bulli, CG10147, Klp67A, CG4452, Srp14, EloB, mrn, CG12301, CG11030, nanos, CG11779, His4:CG33909, His4:CG33905, His4:CG33903, His4:CG33901, His4:CG33889, His4:CG33887, His4:CG33885, His4:CG33883, His4:CG31611,
NAT1, mRF1, CG9426, Pep, CrebB, CaBP1, lost, CG9853, eff, CG9636, CG33722, CG18749, wgn, dome, Usp5, Ubqn, BtbVII, CheA56a, CG30122, Ino80, Aptx, Mgat1, CG43308, Ndfip, Krn,
Hil, CG9945, CG7484, bigmax, Hmu, rb, CHOp24, CG12118, CG3744, CG31381, CG11089, Atx2, PpD3, CG34409, CG12948, Vps45, CG9393, Spx, Rbcn-3A, CG5004, Kpc1, CG42542, Ubc6, Smurf, CG30105,
gb, CG5815, alph, CG31041, Nipsnap, Vps16A, TrpRS, cyst, Sumo, Rab30, Caper, l(3)73Ah, CG32163, CG5510, Mms19, Kat60, Lk, CG34039, ewg, CG3777, HDAC6, CG9114, Dbp45A, CG13742, mRpL4,
CG4440, TTLL4A, sov, Sec23, MTA1-like, RpL18A, MESR4, Ptp61F, 312, Fibp, Deaf1, Chc, su(w[a]), Spn, Pcif1, CkIalpha, Zip99C, CG34133, shtd, CG6299, CG6294, l(2)k01209, cnk, CG6761, CG16711,
Su(var)2-HP2, Sec61beta, Sec61alpha, Daxx, Rab35, tej, Spt3, DCAF12, His2B:CG33910, His2B:CG33908, His2B:CG33906, His2B:CG33902, His2B:CG33900, His2B:CG33888, His2B:CG33886, His2B:CG33884, His2B:CG33882, His2B:CG33880, His2B:CG33878, His2B:CG33876, His2B:CG33874, His2B:CG33872, His2B:CG33870, RpS2, Dpm3,
CNBP, CG9849, Taf7, EMC1, eIF4E6, CG1951, Plap, CG31922, Mtch, Mkp, CG34140, U4-U6-60K, CG7564, PRL-1, EndoGI, mRpS17, Odj, Nop60B, wake, loco, Vap33, Trp1, CG9135, TER94, Atf-2,
RpS28a, Mgat2, Coa8, CG14818, Axn, Tfb1, Arc2, CG5757, CG5098, Bka, TAF1B, Invadolysin, CG42759, Syx5, CG7650, CG5861, His3:CG33866, His3:CG33863, His3:CG33860, His3:CG33857, His3:CG33854, His3:CG33851, His3:CG33848, His3:CG33845, His3:CG33842,
His3:CG33839, His3:CG33836, His3:CG33833, His3:CG33830, His3:CG33827, His3:CG33824, His3:CG33821, His3:CG33818, His3:CG33815, His3:CG33812, His3:CG33809, His3:CG33806, His3:CG33803, His3:CG31613, RpL26, IKKepsilon, CG3902, CG31678, Tpr2, Sf3a1, Irc, mute, Ubc7, SMC3, PIG-V,
ssh, Nmnat, spas, Miro, Sec24CD, pon, Alms1a, dgrn, Sec20, Atpalpha, omd, flfl, Sirt7, PGAP5, Regnase-1, Galphaq, CG45086, scny, Ppat-Dpck, Usp1, CG7457, CG15118, CG15111, Vps15, CG8420,
CG1407, CG12129, Rab21, Coa7, Hcs, HDAC3, CG45100, Cep135, wfs1, Nup133, GCS2beta, CG5131, a10, Fit2, ND-B14.5A, hfw, Mur2B, CG3740, Nsun5, CG42359, wapl, sau, RtcB, CG15387, su(sable),
Dredd, fax, Serinc, btn, bic, Efa6, CG17574, aux, CG31516, Idh3b, dUTPase, Tmem63, uno, Art8, COX7A, Arl2, grsm, Spc25, sw, Ehbp1, Wdr33, CG2182, Nup153, CG9784, Girdin,
MnM, rno, mri, ArfGAP1, stl, CycB, drn, Xbp1, Polr2J, CG9406, CG15141, smid, SMSr, Sar1, gzl, Usp7, CG3609, CG15390, Atxn7, Rrp46, Irp-1B, foi, Stt3B, GstO1, CG11839,
SERCA, chk, CG45092, IntS8, CG3760, CG30427, Upf1, tkv, mbt, Der-1, ast, S, Or9a, Neb-cGP, CG42788, viaf, asp, RpS30, Pde11, Nup358, CG15160, Cul5, Bicra, rump, RanBPM,
Ccdc85, SkpA, Hmt4-20, pix, ana2, Srp68, MrgBP, Ggamma1, CG8950, Mov10, CG13751, Sac1, Psf1, CG32318, bocks, CG8312, IntS4, CG5174, CG30389, CG14442, CG8405, CG4707, CG42361, CG42360, Ptpa,
CG9662, CG15412, Yip1d1, sra, Bin1, tant, Jon65Ai, Asator, Sirt4, MCU, CG4119, Slbp, Rpn2, PIG-U, CG13097, Atg14, ND-ASHI, Fum1, CG15073, Hsp60A, CG31493, Ptpmeg2, Scm, Dh44, brun,
CG2614, rut, eIF3a, CG42855, CG1074, CG3732, CG10347, ATP7, Rab19, Rme-8, CG2224, CDase, mRpL17, Tudor-SN, RtGEF, La, CG34263, UQCR-14, THADA, Rga, Hers, Atu, jigr1, RNaseZ, CG12909,
Top1, CG7289, CG16952, fy, emb, snf, Cdk7, Smg5, Ance, kis, Rab39, Pdp, EMC3, Dpy-30L1, unk, homer, Liprin-alpha, RpS7, Cdep, Anp, corolla, ND-24, Sec3, CG9776, COX7B,
CG14645, pan, barc, Aef1, lilli, NTPase, Lap1, Agps, Mapmodulin, bcn92, raskol, garz, CG8841, chm, TfIIFalpha, CG1024, Scsalpha1, Pop2, CG6928, RIOK2, GlnRS, milt, CkIIbeta, pod1, C3G,
l(1)G0020, CG9444, CG1789, mys, fs(1)h, CG4622, CG11413, ORY, Dci, CG7326, Cubn2, Dora, CG14130, Cortactin, AnxB9, GILT1, nonC, msl-1, conv, Sps1, CG10336, Atx-1, Der-2, Vps13D, CG10973,
sav, Ublcp1, CG8321, psidin, PIG-L, zf30C, CG10418, STUB1, Vago, CG2076, ecd, Cap-D2, CG13806, Bub3, eIF1A, Vps39, Ttc19, Acn, z, boi, Apt1, Map205, CG14270, CG10803, mxc,
mam, RN-tre, Larp7, epsilonCOP, KFase, CG44774, CycT, Rpn10, Hsc70-3, boca, Vps13, Rpe, THG, Rnmt, HSPC300, CG8617, CG3163, CG10038, CG30195, CG2852, l(3)psg2, cpb, CG8578, ArgRS, cert,
Hira, elm, MED27, CG9044, beta-PheRS, Mob2, CG7115, Alg9, fab1, CG33981, bsf, Ntf-2r, G9a, CG3038, wcy, CG4949, sut1, slv, Tsr1, Actbeta, Pax, CG13085, Alp12, mib1, eIF2gamma,
Su(var)3-9, Set, HP4, CG8209, a6, lectin-22C, heph, Su(dx), Rubicon, CG2003, hppy, r2d2, Herp, side-VII, polybromo, Rcd2, Pnn, PhKgamma, Pi3K68D, Hip1, CG2906, CG14764, Ggt-1, Dd, CG1486,
Spred, BEAF-32, mRpL47, Kdm3, CG8176, Sym, Madm, lqf, Polr1D, brat, DNAlig1, DCP1, Tsp39D, vers, Desat1, CG46427, CG17207, usp, CG4313, Actn, Nph, Nlp, ms(3)K81, Rb97D, Pi3K92E,
Lrrk, CG5500, her, Trpgamma, CG11403, Socs16D, jar, wac, dlp, RecQ5, DIP2, Vps29, Tfb4, SmD3, Oda, CG31974, CG11454, Ptip, CG14561, SmE, CG34132, PAN3, CG32486, mRpL37, cactin,
Rbp1, Pp4-19C, CG9427, CG8319, Rab7, Epp, mgr, Sec13, P58IPK, Irbp, ATPsynCF6, Cf2, CG3008, ckn, aPKC, bdg, Rtf1, CG8003, CG32066, wkd, sofe, CG2186, nub, CG4610, Lhr,
Bap55, Usp32, Rab8, Papss, HDAC4, CG15743, yellow-f2, CG7488, vig, RpL36, Mybbp1A, Wdr92, Prestin, MYPT-75D, cm, sloth2, sloth1, ssx, inc, CG14795, CG14770, bai, Ythdf, Nrd1, CG1847,
CG46398, Hsp70Ab, Hsp70Aa, E2f1, robo1, Pat1, grau, CG9346, okr, CG3558, velo, myo, ey, Iswi, Cog1, sordd1, Sbds, CG33672, Mvk, kto, Prtl99C, CG42592, Atg16, mthl2, TM9SF3,
eRF1, RpS25, Rbbp5, CG4820, Naa60, CG11342, CG7394, Torsin, Cbp80, Tao, RpL34a, Meltrin, Trmt61, Cont, CG1636, CG15343, CG14646, AspRS-m, Spag1, Ptp52F, Lis-1, ncm, Phm, Pask, Ent1,
Hsp83, CG14965, Patr-1, bdwf, CG3420, lmgB, lmgA, KLHL18, GCC185, CG17834, qkr58E-2, qkr58E-1, scu, Swt1, Sox14, Rpp25, CG17266, fln, Nca, CG7646, fwe, IKKbeta, CkIIalpha-i1, CG5013, CG2247
